Organism: Homo sapiens
Source: Harmonizome dataset PFOCR Pathway Figure Associations 2024
Set type: pathway
Association: protein-pathway associations extracted from figures in published literature
Measurement: association by literature curation

Genes (20):
- CAMK2G (calcium/calmodulin dependent protein kinase II gamma)
- CBX6 (chromobox 6)
- CDK13 (cyclin dependent kinase 13)
- CDR2 (cerebellar degeneration related protein 2)
- FTO (FTO alpha-ketoglutarate dependent dioxygenase)
- GLRB (glycine receptor beta)
- KIF3C (kinesin family member 3C)
- MAPT (microtubule associated protein tau)
- NICN1 (nicolin 1, tubulin polyglutamylase complex subunit)
- NLN (neurolysin)
- NTRK2 (neurotrophic receptor tyrosine kinase 2)
- PFN2 (profilin 2)
- PPP2R1A (protein phosphatase 2 scaffold subunit Aalpha)
- PREPL (prolyl endopeptidase like)
- PTEN (phosphatase and tensin homolog)
- SSBP2 (single stranded DNA binding protein 2)
- STX12 (syntaxin 12)
- USP2 (ubiquitin specific peptidase 2)
- USP34 (ubiquitin specific peptidase 34)
- VAMP2 (vesicle associated membrane protein 2)

Gene set: PMC3248879__F1
Network images of FTO and candidates genes (Pathway Figure Optical Character Recognition, )
Study: PMC3248879
Link: https://pfocr.wikipathways.org/figures/PMC3248879__F1.html
